Organism: Homo sapiens
Source: Harmonizome dataset InterPro Predicted Protein Domain Annotations
Set type: protein domain
Association: protein-protein domain associations by sequence similarity to domain signatures
Measurement: association by computational motif search

Genes (7):
- ITGB1 (integrin subunit beta 1)
- ITGB3 (integrin subunit beta 3)
- ITGB5 (integrin subunit beta 5)
- ITGB6 (integrin subunit beta 6)
- ITGB2 (integrin subunit beta 2)
- ITGB4 (integrin subunit beta 4)
- ITGB7 (integrin subunit beta 7)

Gene set: Integrin beta subunit, tail
Link: https://www.ebi.ac.uk/interpro/entry/IPR012896
